LIX1L (Homo sapiens): relations recorded in MSigDB transcription factor motif sets

LIX1L has its expression controlled by BPTF; ETS2; FOXO1; FOXO3; FOXO4; GATA4; HAND1; LEF1; NKX2-1; OR5I1; PAX4; REL; RELA; SP1; SRF; STAT5A; ZEB1.